CTPS1
Homo sapiens, miEAA, miRTarBase mature

microRNAs (30):
- hsa-miR-580-3p
- hsa-miR-98-5p
- hsa-let-7a-5p
- hsa-miR-615-3p
- hsa-let-7g-5p
- hsa-let-7d-5p
- hsa-miR-4458
- hsa-miR-484
- hsa-miR-186-5p
- hsa-miR-621
- hsa-miR-4772-3p
- hsa-miR-4737
- hsa-miR-1260b
- hsa-miR-196b-5p
- hsa-miR-122-5p
- hsa-let-7b-5p
- hsa-miR-196a-5p
- hsa-miR-320a-3p
- hsa-miR-4703-3p
- hsa-miR-523-3p
- hsa-miR-2276-3p
- hsa-miR-4742-5p
- hsa-let-7c-5p
- hsa-let-7e-5p
- hsa-let-7f-5p
- hsa-miR-106a-3p
- hsa-miR-1322
- hsa-miR-4500
- hsa-let-7i-5p
- hsa-miR-381-5p
